# Abnormal Testis Morphology (MP:0001146)

Organism: Mus musculus
Source: Enrichr library KOMP2 Mouse Phenotypes 2022
Set type: genes associated with a phenotype
Resource: https://www.mousephenotype.org/

Genes (222):
Abo, Adamts12, Adgrv1, Adm2, Adra2a, Ak7, Amelx, Anxa13, Ap4e1, Apbb1ip, Apobec1, Arfip1, Arl16, Asb4, Atf2, Atg14, Atp1b1, Bag5, Baiap2, Bambi, Blk, Bmpr1b, Btbd18, Cacna2d2, Cactin,
Calb1, Camk4, Card11, Casp2, Ccdc88c, Cd248, Cd27, Cdan1, Cdh11, Cdkn1a, Celsr1, Cer1, Ch25h, Chchd10, Chchd2, Chmp2b, Chuk, Clasp1, Clca2, Cndp2, Cnot7, Cnpy2, Cntd1, Crx, Crygn,
Csf3r, Csnk2a2, Cthrc1, Cul4a, Cxcr4, Cygb, Cyren, Dgke, Disp3, Dnase1l3, Dync1li1, Edc3, Efcab5, Endog, Entr1, Eppin, Extl3, Fa2h, Fads1, Fah, Fam167a, Fam221a, Fbxl3, Fgd3, Fgd5,
Foxe3, Fstl3, Gabra5, Gabrg2, Gabrr2, Gal3st1, Gas2l1, Gbgt1, Gga1, Gja10, Gna15, Gp1bb, Gpbar1, Gpld1, Gpr160, Gpx1, Helq, Il25, Jazf1, Kbtbd11, Kcnab3, Kcnn4, Kif13a, Kiss1r, Klhl1,
Klk11, Kpna2, Krt2, Krt33b, Lamtor1, Lmtk2, Lrfn3, Lrrc8c, Lst1, Lypd6, Map3k9, Marchf6, Mark4, Mc3r, Mc5r, Mei4, Meis3, Mfsd2a, Mogat2, Mpig6b, Mplkip, Myo1g, Naa10, Ndrg3, Nemp1,
Nhlh2, Nhsl1, Nod2, Nphp1, Npr3, Nt5e, Id3, Parp12, Pcgf2, Pcnt, Pdcd6ip, Pde11a, Pdk1, Pdk2, Pdp1, Pfkm, Phf19, Pi16, Pign, Pla2g2f, Plat, Pllp, Plpp6, Plxna4, Prkab1,
Prkcq, Prss33, Prss55, Psmb11, Ptpdc1, R3hdm1, Rab11fip2, Rac1, Ranbp2, Rassf8, Rbm22, Rfk, Rhag, Rnf148, Rnf4, Rpap3, Rpe, Rspo1, Rtn4rl2, S100a1, Sack1b, Sack1d, Sack1h, Sacm1l, Sbf1,
Sbspon, Scel, Scml2, Sgpl1, Sinhcaf, Slc37a2, Slitrk1, Spata22, Spata31f3, Srr, Ssr1, Sun5, Tacstd2, Tcf21, Tcf25, Tent4a, Tgds, Tle3, Tmed10, Tmem119, Tmem184b, Tmem237, Tmem240, Tmem278, Tmem45a,
Tnfsf8, Tph2, Trappc1, Trappc2l, Tspan32, Tst, Twist2, Txndc5, Tyro3, Ube2f, Ube2j2, Ubqln4, Ubtf, Unc13b, Upf3a, Vti1a, Wnt11, Zbtb16, Zbtb46, Zc2hc1c, Zdhhc14, Zfand6
